Organism: Xenopus laevis
Source: Alliance of Genome Resources disease annotations
Evidence codes: IEA electronic annotation

Associated genes (2):
- chrna1.2.L (cholinergic receptor, nicotinic, alpha 1 (muscle), gene 2 L homeolog): implicated via orthology, IEA based on CHRNA1 (Hsa)
- chrna1.L (cholinergic receptor, nicotinic alpha 1 L homeolog): implicated via orthology, IEA based on CHRNA1 (Hsa)

Disease: congenital myasthenic syndrome 1B
A congenital myasthenic syndrome characterized by defects in postsynaptic neuromuscular junctions with early-onset progressive muscle weakness that has material basis in mutation in the CHRNA1 gene on chromosome 2q.
Identifier: DOID:0110662
Synonyms: CMS1B; congenital myasthenic syndrome 1B, fast-channel
Parent terms: is a autosomal dominant disease; is a autosomal recessive disease; is a Congenital Myasthenic Syndrome, Fast-Channel
